Set: hematopoietic multipotent progenitor cell
Species: Danio rerio
Database: FishEnrichr library Phenotype GeneRIF Predicted zscore
Set type: genes predicted for the term from their co-expression with genes already linked to it

Genes (81):
adgra2, gfi1b, tbx18, opa1, serpine1, epas1b, mmp2, foxo1a, tnfrsf1a, angptl2b, cav1, itgb1a, col12a1b, csrp1a, macf1a, erbb2, kank2, rhoua, notch1b, pkd2, sele, col1a1b, ccdc80, creb3l2, cdh5,
myo1ea, klf6a, urp1, ltbp3, pdgfrb, il6st, ilk, adgrg1, mcamb, itgav, lrp5, trpv4, kdr, cnn2, runx1, plod1a, fosl2, heg1, tfpi2, apln, fli1, rap1b, svep1, ctsk, cavin1b,
gna12a, dysf, spns2, aqp8a.1, vclb, vegfc, msna, igf2b, notch2, myh11a, itgb3a, ext2, mef2aa, lpp, jag1b, fn1b, lama5, socs3a, piezo1, tie1, myo1cb, mmp14b, bmp10, klf4, cbfb,
mmp14a, ccn2a, hspa12b, egfra, ahr2, dusp6
